hydrogen peroxide biosynthetic process
Gallus gallus, Gene Ontology annotations

The chemical reactions and pathways resulting in the formation of hydrogen peroxide (H2O2), a potentially harmful byproduct of aerobic cellular respiration which can cause damage to DNA.

Identifier: GO:0050665
Synonyms: H2O2 biosynthetic process; hydrogen peroxide anabolism; hydrogen peroxide biosynthesis; hydrogen peroxide formation; hydrogen peroxide generation; hydrogen peroxide synthesis
Parent terms: is a hydrogen peroxide metabolic process; is a reactive oxygen species biosynthetic process
Aspect: biological process
Evidence codes: IEA electronic annotation

Genes annotated directly (1):
- ACOX1 (acyl-CoA oxidase 1): involved in, IEA
